positive regulation of RNA polymerase II transcription preinitiation complex assembly
Aspergillus nidulans FGSC A4, Gene Ontology annotations

Any process that activates or increases the frequency, rate or extent of RNA polymerase II transcriptional preinitiation complex assembly.

Identifier: GO:0045899
Synonyms: positive regulation of RNA polymerase II transcriptional pre-initiation complex assembly; positive regulation of RNA polymerase II transcriptional pre-initiation complex biosynthesis; positive regulation of RNA polymerase II transcriptional preinitiation complex assembly; positive regulation of RNA polymerase II transcriptional preinitiation complex formation; up regulation of RNA polymerase II transcriptional preinitiation complex assembly; up-regulation of RNA polymerase II transcriptional preinitiation complex assembly
Parent terms: is a positive regulation of protein-containing complex assembly; is a regulation of RNA polymerase II transcription preinitiation complex assembly; is a positive regulation of transcription initiation by RNA polymerase II
Regulates: positively regulates RNA polymerase II preinitiation complex assembly
Aspect: biological process
Evidence codes: IBA biological aspect of ancestor; IEA electronic annotation

Genes annotated directly (2):
- ANIA_05806 (transcriptional coactivator p15/PC4 family protein): involved in, IBA
- rpt4 (proteasome regulatory particle base subunit RPT4): involved in, IBA; IEA

Genes annotated directly: involved in, IEA (6):
ANIA_06988 pob3 rpt3 ANIA_04236 rpt1 ANIA_04861
